# HP_RECURRENT_GASTROENTERITIS

Organism: Homo sapiens
Source: MSigDB 2026.2.Hs, Human Phenotype Ontology

Recurrent gastroenteritis. Increased susceptibility to gastroenteritis, an infectious inflammationof the stomach and small intestines manifested by signs and symptoms such as diarheas and abdominal pain, as manifested by recurrent episodes of gastroenteritis. []

Members (14):
CD3E, MAN2B1, IRF9, FOXP3, ADAM17, BLM, SP110, VPS33A, DCLRE1C, DOCK11, SLC35C1, ADAT3, SPINK5, CD3G

Exact source: HP:0031123
